Organism: Homo sapiens
Source: miEAA, miRPathDB GO Biological process mature

microRNAs (3):
- hsa-miR-181a-5p
- hsa-miR-215-5p
- hsa-miR-429

microRNA set: regulation of protein polyubiquitination
